Organism: Homo sapiens
Source: CellMarker 2.0
Tissue: Renal glomerulus
Condition: normal

Marker genes (1):
- PDGFRβ: experiment (PMID 33067313)

Cell type: Mesangial cell, Renal glomerulus
Cell Ontology: CL:0000650
Papers: Connectivity Mapping Identifies BI-2536 as a Potential Drug to Treat Diabetic Kidney Disease. Diabetes 2020 (PMID 33067313)
